Relations of Homo sapiens EIF2S1 in curated interaction databases, through Pathway Commons

EIF2S1 interacts with AAR2 (BioGRID) [PMID 28515276]; AATK (IntAct/BioGRID) [PMID 35384245]; ABCC6 (BioGRID) [PMID 29704455]; ACE2 (BioGRID) [PMID 34709727, 36057605]; ACTC1 (BioGRID) [PMID 30890647]; ACTN1 (IntAct/BioGRID) [PMID 32296183]; AHCY (IntAct) [PMID 28877994]; AIMP1 (BioGRID) [PMID 22863883]; ALK (IntAct/BioGRID) [PMID 35384245]; ANAPC2 (BioGRID) [PMID 34079125]; AR (BioGRID) [PMID 32814769]; ARPC1B (BioGRID) [PMID 36380368]; AXL (IntAct/BioGRID) [PMID 35384245]; BAP1 (BioGRID) [PMID 35446349]; BET1 (IntAct/BioGRID) [PMID 29568061]; BIRC3 (BioGRID) [PMID 30948266]; BLZF1 (HPRD) [PMID 11739746]; BMI1 (IntAct) [PMID 34316702]; BRCA1 (BioGRID) [PMID 26831064]; BRD4 (BioGRID) [PMID 31239290, 32416067]; BRD7 (BioGRID) [PMID 30940648]; BTF3 (BioGRID) [PMID 33644029]; CAD (BioGRID) [PMID 26344197]; CAND1 (IntAct/BioGRID) [PMID 21145461]; CAPZB (BioGRID) [PMID 35271311].
EIF2S1 interacts with CASP3 (HPRD) [PMID 10734073]; CASP6 (HPRD) [PMID 10734073]; CCDC8 (BioGRID) [PMID 24711643]; CCNF (BioGRID) [PMID 33729478, 36114006]; CD274 (BioGRID) [PMID 32941674]; CD74 (IntAct/BioGRID) [PMID 30833792]; CDC37 (BioGRID) [PMID 12930845]; CDC73 (BioGRID) [PMID 27462432]; CFTR (IntAct) [PMID 31324722, 36012204]; CHD3 (BioGRID) [PMID 28977666]; CHD4 (BioGRID) [PMID 28977666]; CHMP4C (BioGRID) [PMID 31586073]; CIT (BioGRID) [PMID 31586073]; CMTR1 (BioGRID) [PMID 30320910]; COPS5 (IntAct/BioGRID) [PMID 21145461]; CSNK2A1 (IntAct/BioGRID) [PMID 22113938]; CTNNB1 (BioGRID) [PMID 27684187]; CTTN (IntAct) [PMID 28877994]; CUL3 (BioGRID) [PMID 35563538]; CYLD (BioGRID) [PMID 27591049]; DARS1 (BioGRID) [PMID 22863883]; DCC (IntAct) [PMID 20434207]; DDRGK1 (BioGRID) [PMID 32807901]; DDX1 (BioGRID) [PMID 22939629]; DDX24 (BioGRID) [PMID 35864588].
EIF2S1 interacts with DDX3X (IntAct) [PMID 18596238, 22323517]; DDX60 (IntAct/BioGRID) [PMID 30833792]; DLD (IntAct/BioGRID) [PMID 29128334]; DNAJC2 (BioGRID) [PMID 33957083]; DNM1L (IntAct/BioGRID) [PMID 29128334]; DNTTIP1 (BioGRID) [PMID 26344197]; DOT1L (BioGRID) [PMID 35850772]; DRG1 (BioGRID) [PMID 35271311]; DYRK3 (IntAct/BioGRID) [PMID 32707033]; E2F1 (BIND) [PMID 12808131]; EEF1E1 (BioGRID) [PMID 22863883]; EFTUD2 (BioGRID) [PMID 28515276]; EIF1AX (HPRD) [PMID 12514125]; EIF1B (IntAct/BioGRID) [PMID 17353931]; EIF2A (BioGRID) [PMID 35831314]; EIF2AK1 (BioGRID/HPRD) [PMID 10542257, 11041858]; EIF2AK2 (BIND/IntAct/DIP/BioGRID/HPRD) [PMID 8099444, 9431994, 11452027, 11985496, 12882984, 15229216 and 7 more]; EIF2AK3 (BioGRID/HPRD) [PMID 11555640, 16720581]; EIF2B1 (IntAct/BioGRID/HPRD) [PMID 8887689, 9446619, 31048492]; EIF2B2 (IntAct/HPRD) [PMID 8887689, 31048492]; EIF2B3 (IntAct/HPRD) [PMID 16288713, 31048492]; EIF2B4 (IntAct/BioGRID/HPRD) [PMID 8887689, 26344197, 31048492]; EIF2B5 (IntAct) [PMID 31048492]; EIF2S2 (IntAct/BioGRID/HPRD) [PMID 11041858, 11739746, 16288713, 16932749, 18423202, 22863883 and 7 more]; EIF2S3 (IntAct/BioGRID) [PMID 16288713, 22863883, 22939629, 26344197, 30699057, 31048492 and 4 more].
EIF2S1 interacts with EIF3A (HPRD) [PMID 18423202]; EIF3B (BioGRID/HPRD) [PMID 11331597, 18423202, 35271311]; EIF3C (HPRD) [PMID 18423202]; EIF3D (HPRD) [PMID 11331597]; EIF3G (BioGRID) [PMID 35271311]; EIF4A1 (BioGRID) [PMID 35271311]; EIF4E (IntAct) [PMID 18596238]; EIF4G1 (HPRD) [PMID 11331597]; EIF4G2 (IntAct) [PMID 16932749]; EIF5 (IntAct/BioGRID/HPRD) [PMID 11331597, 18596238, 26344197, 35271311]; ELAVL1 (BioGRID) [PMID 19322201]; ELF1 (HPRD) [PMID 11331597]; EMC4 (BioGRID) [PMID 27342126]; EPHB2 (IntAct/BioGRID) [PMID 35384245]; ERBB2 (IntAct/BioGRID) [PMID 35384245]; ERG (BioGRID) [PMID 21575865]; ESR1 (IntAct/BioGRID) [PMID 31527615]; ESR2 (BioGRID) [PMID 29509190]; ETF1 (BioGRID) [PMID 26344197]; EWSR1 (BioGRID) [PMID 24999758]; EZH2 (BioGRID) [PMID 36517590]; FBXW7 (BioGRID) [PMID 33658012]; FGD5 (BioGRID) [PMID 33762435]; FGFR1 (IntAct/BioGRID) [PMID 35384245]; FGFR3 (IntAct/BioGRID) [PMID 35384245].
EIF2S1 interacts with FLT1 (IntAct/BioGRID) [PMID 35384245]; FLT3 (IntAct/BioGRID) [PMID 35384245]; FLT4 (IntAct/BioGRID) [PMID 35384245]; FN1 (BioGRID) [PMID 19738201]; FOXO1 (BioGRID) [PMID 36964488]; FURIN (BioGRID) [PMID 34709727]; FZR1 (BioGRID) [PMID 33306668]; G3BP2 (BioGRID) [PMID 35271311]; GSPT1 (BioGRID) [PMID 35271311]; HDAC6 (BioGRID) [PMID 35676659]; HDGF (IntAct/BioGRID) [PMID 21907836]; HECTD1 (BioGRID) [PMID 33711283]; HEXIM1 (BioGRID) [PMID 29845934]; HMGB2 (BioGRID) [PMID 35271311]; HNF4A (BIND) [PMID 14988562]; HSP90AA1 (BioGRID) [PMID 12930845]; HSPB1 (IntAct/BioGRID) [PMID 25277244]; HUWE1 (BioGRID) [PMID 25147182]; IFITM1 (BioGRID) [PMID 34709727]; IFITM3 (BioGRID) [PMID 34709727]; IGF1R (IntAct/BioGRID) [PMID 35384245]; IGF2BP3 (BioGRID) [PMID 35031058]; ILF2 (BioGRID) [PMID 35831314]; ILF3 (BioGRID/HPRD) [PMID 11739746, 35831314]; ITGA4 (BioGRID) [PMID 22623428].
EIF2S1 interacts with JUN (IntAct) [PMID 25609649]; LGALS9 (BioGRID) [PMID 31995728]; LMBR1L (BioGRID) [PMID 31073040]; LMTK2 (IntAct/BioGRID) [PMID 35384245]; LMTK3 (IntAct/BioGRID) [PMID 35384245]; LRRK2 (IntAct) [PMID 31046837]; LTK (IntAct/BioGRID) [PMID 35384245]; LYAR (IntAct) [PMID 17353931]; MAB21L2 (IntAct/BioGRID) [PMID 30833792]; MAD2L2 (BioGRID) [PMID 30154076]; MAFB (BioGRID) [PMID 31822558]; MAK (IntAct/BioGRID) [PMID 32707033]; MAP1B (BioGRID) [PMID 35777956]; MAP2K2 (IntAct/BioGRID) [PMID 31980649]; MAP4 (BioGRID) [PMID 22863883]; MAPT (IntAct/BioGRID) [PMID 26269332, 35063084, 36634849]; MARS1 (BioGRID) [PMID 22863883]; MAST3 (IntAct/BioGRID) [PMID 25852190]; MAX (BIND) [PMID 12808131]; MELK (HPRD) [PMID 16216881]; MEN1 (BioGRID) [PMID 35850772]; MERTK (IntAct/BioGRID) [PMID 35384245]; METAP2 (BioGRID) [PMID 35271311]; MMS19 (BioGRID) [PMID 22678362]; MOB3C (BioGRID) [PMID 37536630].
EIF2S1 interacts with MST1R (IntAct/BioGRID) [PMID 35384245]; MTDH (BioGRID) [PMID 22199357]; MTIF2 (BioGRID) [PMID 35831314]; MYC (BIND/BioGRID) [PMID 12808131, 29467282, 36424410]; NAPA (IntAct) [PMID 28877994]; NAPG (IntAct) [PMID 28877994]; NCOA5 (BioGRID) [PMID 22939629]; NEK7 (IntAct/BioGRID) [PMID 32707033]; NFX1 (BioGRID) [PMID 31059266]; NMRAL1 (BioGRID) [PMID 31796584]; NPM1 (BioGRID) [PMID 23402259]; NR2C2 (BioGRID) [PMID 30463901]; NRP1 (BioGRID) [PMID 34709727]; NTRK1 (BioGRID) [PMID 25921289]; NUP205 (BioGRID) [PMID 35831314]; NUPR1 (BioGRID) [PMID 32780723]; P4HB (HPRD) [PMID 1677563]; PAK4 (IntAct) [PMID 29100370]; PCDH7 (BioGRID) [PMID 36762613]; PDHA1 (IntAct/BioGRID) [PMID 29128334]; PHB1 (BioGRID) [PMID 27025967]; PHGDH (IntAct) [PMID 28877994]; PHLPP1 (BioGRID) [PMID 33397691]; PIH1D1 (BioGRID) [PMID 28515276]; PINK1 (BioGRID) [PMID 31300519].
EIF2S1 interacts with PLEKHA4 (BioGRID) [PMID 31091453]; PLEKHA7 (IntAct) [PMID 28877994]; POLR2G (BioGRID) [PMID 26344197]; POP1 (BioGRID) [PMID 22939629]; PPP1CA (IntAct) [PMID 26095357]; PPP1CC (IntAct) [PMID 17274640]; PPP1R15A (IntAct/BioGRID/HPRD) [PMID 12556489, 26095357, 26100893, 29109149]; PRKCA (IntAct/BioGRID) [PMID 17290288, 21368187]; PRKCD (HPRD) [PMID 11555640]; PRKDC (BioGRID/HPRD) [PMID 11739746, 35831314]; PRKN (BioGRID) [PMID 35256949, 35509820]; PRMT5 (BioGRID) [PMID 26344197]; PRMT7 (IntAct/BioGRID) [PMID 30699057, 32296183, 33961781]; PRPF8 (BioGRID) [PMID 28515276]; PSPC1 (BioGRID) [PMID 35271311]; PTPN11 (IntAct) [PMID 35384245]; PTPN2 (BioGRID) [PMID 27432908]; QARS1 (BioGRID) [PMID 22863883]; RAB11A (IntAct/BioGRID) [PMID 29568061]; RACK1 (BioGRID) [PMID 35271311]; RAD21 (BioGRID) [PMID 22145905]; RAF1 (IntAct) [PMID 37045861]; RARA (BioGRID) [PMID 23402259]; RBM39 (BioGRID) [PMID 28302793]; RBM42 (BioGRID) [PMID 35271311].
EIF2S1 interacts with RBM8A (BioGRID) [PMID 35271311]; RECQL4 (BioGRID) [PMID 29229926]; REST (BioGRID) [PMID 27976729]; RILP (BioGRID) [PMID 33961781]; RIOK1 (BioGRID) [PMID 21081503]; RNF2 (BioGRID) [PMID 24457600]; RNF43 (BioGRID) [PMID 35676246]; RNF8 (BioGRID) [PMID 35831895]; ROR1 (IntAct/BioGRID) [PMID 35384245]; ROS1 (IntAct/BioGRID) [PMID 35384245]; RPA1 (BioGRID) [PMID 24332808]; RPA2 (BioGRID) [PMID 24332808]; RPA3 (BioGRID) [PMID 24332808]; RPL13 (BioGRID) [PMID 22863883]; RPL15 (BioGRID) [PMID 22863883]; RPL19 (BioGRID) [PMID 35271311]; RPL27A (BioGRID) [PMID 22863883]; RPL4 (BioGRID) [PMID 35271311]; RPL5 (IntAct) [PMID 20434207]; RPL7A (BioGRID) [PMID 22863883]; RPLP0 (BioGRID) [PMID 22863883]; RPN1 (IntAct/BioGRID) [PMID 26344197, 28877994]; RPRD1B (IntAct) [PMID 28877994]; RPS16 (BioGRID) [PMID 35271311]; RPS27L (BioGRID) [PMID 22863883].
EIF2S1 interacts with RPS6 (IntAct) [PMID 20434207]; RPSA (IntAct) [PMID 28877994]; RRBP1 (IntAct) [PMID 28877994]; RSPRY1 (IntAct) [PMID 28877994]; SAFB (IntAct) [PMID 28877994]; SDC4 (IntAct) [PMID 28877994]; SDHA (IntAct/BioGRID) [PMID 29128334]; SEC13 (IntAct) [PMID 28877994]; SEC23A (IntAct) [PMID 28877994]; SEC23B (IntAct) [PMID 28877994]; SEC24C (IntAct) [PMID 28877994]; SEH1L (IntAct) [PMID 28877994]; SEMA7A (IntAct) [PMID 28877994]; SEPHS1 (IntAct) [PMID 28877994]; SEPTIN2 (IntAct) [PMID 28877994]; SEPTIN7 (IntAct) [PMID 28877994]; SERPINH1 (IntAct) [PMID 28877994]; SET (IntAct) [PMID 28877994]; SETD1A (IntAct) [PMID 28877994]; SF1 (IntAct) [PMID 28877994]; SFN (BioGRID/HPRD) [PMID 17361185]; SFPQ (IntAct) [PMID 28877994]; SGF29 (IntAct) [PMID 28877994]; SGTA (IntAct) [PMID 28877994]; SH3GL1 (IntAct) [PMID 28877994].
EIF2S1 interacts with SH3KBP1 (IntAct) [PMID 28877994]; SHKBP1 (IntAct) [PMID 28877994]; SIPA1L3 (IntAct) [PMID 28877994]; SLBP (IntAct) [PMID 28877994]; SMARCB1 (IntAct) [PMID 30108113]; SMN1 (IntAct) [PMID 28877994]; SMN2 (IntAct) [PMID 28877994]; SMTN (IntAct) [PMID 28877994]; SNCA (BioGRID) [PMID 36634849]; SNRNP70 (IntAct/BioGRID) [PMID 28877994, 29802200]; SNW1 (IntAct) [PMID 20467437, 28877994]; SNX9 (IntAct) [PMID 28877994]; SOD1 (IntAct/BioGRID) [PMID 29128334]; SORBS1 (IntAct) [PMID 28877994]; SORBS2 (IntAct) [PMID 28877994]; SPDL1 (BioGRID) [PMID 30258100]; SPINT1 (IntAct) [PMID 28877994]; SPTAN1 (IntAct) [PMID 28877994]; SPTBN1 (IntAct) [PMID 28877994]; SQSTM1 (IntAct) [PMID 28877994]; SRC (IntAct) [PMID 28877994]; SRP68 (BioGRID) [PMID 35271311]; SRP72 (BioGRID) [PMID 35271311]; SRP9 (BioGRID) [PMID 35271311]; SRRM2 (IntAct) [PMID 28877994].
EIF2S1 interacts with SRRT (IntAct) [PMID 28877994]; SSR1 (IntAct) [PMID 28877994]; STAU1 (BioGRID) [PMID 30948266]; STIP1 (BioGRID) [PMID 33239621]; STK38L (IntAct) [PMID 30108113]; STOML2 (IntAct) [PMID 28877994]; STON2 (IntAct) [PMID 28877994]; STRN (BioGRID) [PMID 22939629]; SYVN1 (BioGRID) [PMID 29233968]; TAF1 (BIND) [PMID 12808131]; TEK (IntAct/BioGRID) [PMID 35384245]; TERT (BioGRID) [PMID 23741361]; THAP12 (HPRD) [PMID 11555640]; TIPARP (BioGRID) [PMID 35439318]; TMED9 (BioGRID) [PMID 22939629]; TNIP2 (BioGRID) [PMID 27609421]; TOE1 (BioGRID) [PMID 26344197]; TRAF6 (IntAct) [PMID 17353931]; TRIM11 (BioGRID) [PMID 34767673]; TRIM14 (BioGRID) [PMID 29053956]; TRIM28 (BioGRID) [PMID 29955894]; TRIM31 (BioGRID) [PMID 34650049]; TRIM67 (BioGRID) [PMID 36215168]; UBA5 (BioGRID) [PMID 35831314]; UBE2O (BioGRID) [PMID 36273042].
EIF2S1 interacts with UFL1 (BioGRID) [PMID 32807901]; UGGT1 (BioGRID) [PMID 35831314]; UPF1 (BioGRID/HPRD) [PMID 18423202]; USP14 (BioGRID) [PMID 30425250]; VAC14 (IntAct/BioGRID) [PMID 32296183]; VCAM1 (IntAct/BioGRID) [PMID 19738201, 22623428]; VCP (BioGRID) [PMID 35562734]; WDR5 (BioGRID) [PMID 33022573]; WWP2 (BioGRID) [PMID 31048545]; XPO1 (BioGRID) [PMID 26673895]; XRCC5 (BioGRID/HPRD) [PMID 11739746, 35831314]; XRCC6 (BioGRID) [PMID 35831314]; YBX1 (BioGRID) [PMID 22939629]; ZC3H18 (BioGRID) [PMID 29298432]; ZRANB1 (BioGRID) [PMID 35944360].
EIF2S1 is in a complex with EIF2S2 (IntAct/CORUM) [PMID 9442054, 14681455, 16288713, 18639529, 23063529]; EIF2S3 (IntAct/CORUM) [PMID 9442054, 14681455, 16288713, 18639529, 23063529]; ILF2 (CORUM) [PMID 9442054]; ILF3 (CORUM) [PMID 9442054]; PRKDC (CORUM) [PMID 9442054]; XRCC5 (CORUM) [PMID 9442054]; XRCC6 (CORUM) [PMID 9442054].